GO term: lipid hydroperoxide transport
Species: Rattus norvegicus
Database: Gene Ontology annotations
Description: The directed movement of a lipid hydroperoxide into, out of or within a cell, or between cells, by means of some agent such as a transporter or pore.
Identifier: GO:1901373
Parent terms: is a lipid transport
Aspect: biological process
Evidence codes: IEA electronic annotation; ISO sequence orthology

Genes annotated directly (2):
- Scp2 (sterol carrier protein 2): involved in, ISO
- Ucp3 (uncoupling protein 3): involved in, IEA; ISO
